Organism: Homo sapiens
Source: Harmonizome dataset GO Biological Process Annotations 2025
Set type: biological process
Association: gene-biological process associations from curated gene annotations
Measurement: association by literature curation

Genes (16):
- CAV1 (caveolin 1)
- DLL1 (delta like canonical Notch ligand 1)
- DSG2 (desmoglein 2)
- FOXE3 (forkhead box E3)
- GDF3 (growth differentiation factor 3)
- IFNG (interferon gamma)
- IL13 (interleukin 13)
- MMP9 (matrix metallopeptidase 9)
- NOTCH4 (notch receptor 4)
- OSR1 (odd-skipped related transcription factor 1)
- SPRED1 (sprouty related EVH1 domain containing 1)
- SPRED2 (sprouty related EVH1 domain containing 2)
- SPRED3 (sprouty related EVH1 domain containing 3)
- SPRY1 (sprouty RTK signaling antagonist 1)
- SPRY2 (sprouty RTK signaling antagonist 2)
- ZEB1 (zinc finger E-box binding homeobox 1)

Gene set: negative regulation of epithelial cell differentiation
Any process that stops, prevents, or reduces the frequency, rate or extent of epithelial cell differentiation. (Gene Ontology, GO_0030857)
Link: http://amigo.geneontology.org/amigo/term/GO:0030857
